Organism: Xenopus laevis
Source: Gene Ontology annotations
Aspect: molecular function
Evidence codes: IEA electronic annotation

Genes annotated directly: enables, IEA (11):
loxl4.L, loxl2.S, loxl3.S, lox.L, loxl2.L, lox.S, aoc3.S, aoc3.L, aoc1.S, loxl1.L, loxl1.S

Further genes annotated to more specific terms (5):
dao.L, ddo.L, il4i1.L, maoa.L, pnpo.S

GO term: oxidoreductase activity, acting on the CH-NH2 group of donors, oxygen as acceptor
Catalysis of an oxidation-reduction (redox) reaction in which a CH-NH2 group acts as a hydrogen or electron donor and reduces an oxygen molecule.
Identifier: GO:0016641
Parent terms: is a oxidoreductase activity, acting on the CH-NH2 group of donors
Child terms with annotated genes: protein-lysine 6-oxidase activity (8); pyridoxamine phosphate oxidase activity (1); monoamine oxidase activity (7)
